Organism: Homo sapiens
Source: Gene Ontology annotations
Aspect: cellular component
Evidence codes: IBA biological aspect of ancestor; IDA direct assay; IEA electronic annotation; ISS sequence or structural similarity; NAS non-traceable author statement

Genes annotated directly (16):
- AHI1 (Abelson helper integration site 1): part of, NAS PMID:22179047; ISS
- B9D1 (B9 domain containing 1): part of, NAS PMID:22179047; ISS; IBA; IEA
- B9D2 (B9 domain containing 2): part of, NAS PMID:22179047; ISS; IBA; IEA
- CC2D2A (coiled-coil and C2 domain containing 2A): part of, NAS PMID:22179047; ISS; IEA
- CEP290 (centrosomal protein 290): part of, ISS
- KCTD10 (potassium channel tetramerization domain containing 10): part of, IEA
- MKS1 (MKS transition zone complex subunit 1): part of, NAS PMID:22179047; ISS; IBA; IEA
- TCTN1 (tectonic family member 1): part of, NAS PMID:22179047; ISS; IBA; IEA
- TCTN2 (tectonic family member 2): part of, NAS PMID:22179047; ISS; IBA; IEA
- TCTN3 (tectonic family member 3): part of, NAS PMID:22179047
- TMEM107 (transmembrane protein 107): part of, NAS PMID:22179047; IDA PMID:26595381; IBA
- TMEM17 (transmembrane protein 17): part of, NAS PMID:22179047; ISS; IEA
- TMEM216 (transmembrane protein 216): part of, NAS PMID:22179047; ISS; IEA
- TMEM231 (transmembrane protein 231): part of, NAS PMID:22179047; ISS; IEA
- TMEM237 (transmembrane protein 237): part of, NAS PMID:22179047
- TMEM67 (transmembrane protein 67): part of, NAS PMID:22179047; IEA; ISS

GO term: MKS complex
A protein complex that is located at the ciliary transition zone and consists of several proteins some of which are membrane bound. Acts as an organiser of transition zone inner structure, specifically the Y-shaped links, in conjunction with the NPHP complex. The MKS complex also acts as part of the selective barrier that prevents diffusion of proteins between the ciliary cytoplasm and cellular cytoplasm as well as between the ciliary membrane and plasma membrane.
Identifier: GO:0036038
Synonyms: MKS module
Parent terms: is a protein-containing complex; part of ciliary transition zone
